Kinase: CDK19 (cyclin dependent kinase 19)
Species: Homo sapiens
Database: KEA3, PhosphoSitePlus 2021 library
Content: substrates from PhosphoSitePlus

Substrates (3):
- PAK1 (p21 (RAC1) activated kinase 1)
- EIF3F (eukaryotic translation initiation factor 3 subunit F)
- NOTCH1 (notch receptor 1)
